Set: NCOA7-AS1
Species: Homo sapiens
Database: Enrichr library lncHUB lncRNA Co-Expression
Set type: genes whose expression correlates most with the named gene across public RNA-seq samples
Resource: https://amp.pharm.mssm.edu/lnchub/

Genes (100):
- ACAT1 (acetyl-CoA acetyltransferase 1)
- ACSS3 (acyl-CoA synthetase short chain family member 3)
- AMPD3 (adenosine monophosphate deaminase 3)
- AP5M1 (adaptor related protein complex 5 subunit mu 1)
- ARL6 (ARF like GTPase 6)
- ATP10D (ATPase phospholipid transporting 10D (putative))
- ATP6AP2 (ATPase H+ transporting accessory protein 2)
- ATP6V0A4 (ATPase H+ transporting V0 subunit a4)
- ATP6V0D2 (ATPase H+ transporting V0 subunit d2)
- ATP6V1A (ATPase H+ transporting V1 subunit A)
- ATP6V1B1 (ATPase H+ transporting V1 subunit B1)
- ATP6V1G3 (ATPase H+ transporting V1 subunit G3)
- AVPR1A (arginine vasopressin receptor 1A)
- BSND (barttin CLCNK type accessory subunit beta)
- CCDC144A (coiled-coil domain containing 144A)
- CLCNKB (chloride voltage-gated channel Kb)
- CLDN8 (claudin 8)
- CLNK (cytokine dependent hematopoietic cell linker)
- CNTNAP5 (contactin associated protein family member 5)
- CR1L (complement C3b/C4b receptor 1 like)
- CUL5 (cullin 5)
- DGKI (diacylglycerol kinase iota)
- DMRT2 (doublesex and mab-3 related transcription factor 2)
- DUSP15 (dual specificity phosphatase 15)
- ERP27 (endoplasmic reticulum protein 27)
- FGF9 (fibroblast growth factor 9)
- FNIP2 (folliculin interacting protein 2)
- FOXI1 (forkhead box I1)
- GABARAPL1 (GABA type A receptor associated protein like 1)
- GALNT17 (polypeptide N-acetylgalactosaminyltransferase 17)
- GCOM1 (GCOM1, MYZAP-POLR2M combined locus)
- GPRC6A (G protein-coupled receptor class C group 6 member A)
- GPRIN3 (GPRIN family member 3)
- HEPACAM2 (HEPACAM family member 2)
- HSD11B2 (hydroxysteroid 11-beta dehydrogenase 2)
- INSYN1 (inhibitory synaptic factor 1)
- KATNAL2 (katanin catalytic subunit A1 like 2)
- KIF13B (kinesin family member 13B)
- KIF21A (kinesin family member 21A)
- KLHL3 (kelch like family member 3)
- KLK15 (kallikrein related peptidase 15)
- KRTAP5-8 (keratin associated protein 5-8)
- LAMB4 (laminin subunit beta 4)
- LIN7A (lin-7 cell polarity scaffold A)
- LOC107983987 (small integral membrane protein 34B)
- LRIT3 (leucine rich repeat, Ig-like and transmembrane domains 3)
- LRRC14B (leucine rich repeat containing 14B)
- MINDY2 (MINDY lysine 48 deubiquitinase 2)
- MOB1B (MOB kinase activator 1B)
- MUC20 (mucin 20, cell surface associated)
- MYRIP (myosin VIIA and Rab interacting protein)
- MYZAP (myocardial zonula adherens protein)
- NNT (nicotinamide nucleotide transhydrogenase)
- NR3C2 (nuclear receptor subfamily 3 group C member 2)
- OGDHL (oxoglutarate dehydrogenase L)
- OR1B1 (olfactory receptor family 1 subfamily B member 1)
- OR1L8 (olfactory receptor family 1 subfamily L member 8)
- OXCT1 (3-oxoacid CoA-transferase 1)
- OXNAD1 (oxidoreductase NAD binding domain containing 1)
- PACRG (parkin coregulated)
- PCNX4 (pecanex 4)
- PLA2G4F (phospholipase A2 group IVF)
- PLCG2 (phospholipase C gamma 2)
- PLCL2 (phospholipase C like 2)
- PLCZ1 (phospholipase C zeta 1)
- PPARGC1A (PPARG coactivator 1 alpha)
- PPM1L (protein phosphatase, Mg2+/Mn2+ dependent 1L)
- PRKAG2 (protein kinase AMP-activated non-catalytic subunit gamma 2)
- PVALB (parvalbumin)
- PXK (PX domain containing serine/threonine kinase like)
- RCAN2 (regulator of calcineurin 2)
- RNF152 (ring finger protein 152)
- RTP2 (receptor transporter protein 2)
- SCIN (scinderin)
- SHOC1 (shortage in chiasmata 1)
- SLC16A7 (solute carrier family 16 member 7)
- SLC4A1 (solute carrier family 4 member 1 (Diego blood group))
- SMIM34 (small integral membrane protein 34)
- SNX13 (sorting nexin 13)
- SPMIP2 (sperm microtubule inner protein 2)
- STAP1 (signal transducing adaptor family member 1)
- STPG2 (sperm tail PG-rich repeat containing 2)
- SYNJ2BP (synaptojanin 2 binding protein)
- SYT10 (synaptotagmin 10)
- TBC1D1 (TBC1 domain family member 1)
- TBC1D14 (TBC1 domain family member 14)
- TFCP2L1 (transcription factor CP2 like 1)
- THSD7A (thrombospondin type 1 domain containing 7A)
- TIMD4 (T cell immunoglobulin and mucin domain containing 4)
- TMEM116 (transmembrane protein 116)
- TMEM161B (transmembrane protein 161B)
- TMEM213 (transmembrane protein 213)
- TMEM255A (transmembrane protein 255A)
- TMEM33 (transmembrane protein 33)
- TMEM38A (transmembrane protein 38A)
- TMEM61 (transmembrane protein 61)
- TRIM2 (tripartite motif containing 2)
- TRIM50 (tripartite motif containing 50)
- TSPAN5 (tetraspanin 5)
- ZDHHC23 (zDHHC palmitoyltransferase 23)
